Inward rectifier potassium channel Kir1.2 (KCNJ10)
Therapeutic Target Database, successful target

Gene: KCNJ10
Synonyms: Potassiumchannel, inwardly rectifying, subfamily J, member 10; Potassium channel, inwardly rectifying subfamily J member 10; Inward rectifier K+ channel Kir1.2; Inward rectifier K(+) channel Kir1.2; ATP-sensitive inward rectifier potassium channel 10; ATP-dependent inwardly rectifying potassium channel Kir4.1; ATP dependent K+ channel
Class: Inward rectifier potassium channel
Function: Inward rectifier potassium channels are characterized by a greater tendency to allow potassium to flow into the cell rather than out of it. Their voltage dependence is regulated by the concentration of extracellular potassium; as external potassium is raised, the voltage range of the channel opening shifts to more positive voltages. The inward rectification is mainly due to the blockage of outward current by internal magnesium. Can be blocked by extracellular barium and cesium. In the kidney, together with KCNJ16, mediates basolateral K(+) recycling in distal tubules; this process is critical for Na(+) reabsorption at the tubules. May be responsible for potassium buffering action of glial cells in the brain.

Drugs by highest clinical status
Approved: Chlorpropamide (blocker); Glycodiazine (binder); Glisoxepide (blocker); Gliquidone (binder); Tolazamide (blocker); Mitiglinide (blocker); Glipizide (blocker)
Investigative: Sulfonylthioureas (blocker)
